# retinitis pigmentosa 27

Organism: Homo sapiens
Source: Rat Genome Database disease ontology annotations
Evidence codes: EXP inferred from experiment; IAGP association of genotype and phenotype

A retinitis pigmentosa that has material basis in mutation in the NRL gene on chromosome 14q11.

Genes annotated directly (1):
- NRL (neural retina leucine zipper): EXP from CTD; IAGP from ClinVar; IAGP from OMIM; 4 more

Identifier: DOID:0110397
Synonyms: RP27
Parent terms: is a autosomal dominant disease; is a retinitis pigmentosa
